GO term: CENP-A containing nucleosome
Species: Schizosaccharomyces pombe
Database: Gene Ontology annotations
Description: A form of nucleosome located only at the centromere, in which the histone H3 is replaced by the variant form CENP-A (sometimes known as CenH3).
Identifier: GO:0043505
Synonyms: CenH3 containing nucleosome; CENP-S-T-W-X; CNP-T-W-S-X complex
Parent terms: is a nucleosome; part of CENP-A containing chromatin
Aspect: cellular component
Evidence codes: IBA biological aspect of ancestor

Genes annotated directly: part of, IBA (4):
- cnp1 (centromere-specific histone H3 CENP-A)
- hht1 (histone H3 h3.1)
- hht2 (histone H3 h3.2)
- hht3 (histone H3 h3.3)
